Organism: Homo sapiens
Source: GeneSigDB
Tissue: Prostate
Study organism: Human
Platform: affy_U133Plus2
Source paper: PMID 20035976, Figure1D1

Genes (25):
- ALPL (alkaline phosphatase, biomineralization associated)
- BGLAP (bone gamma-carboxyglutamate protein)
- BMP1 (bone morphogenetic protein 1)
- BMP10 (bone morphogenetic protein 10)
- BMP15 (bone morphogenetic protein 15)
- BMP2 (bone morphogenetic protein 2)
- BMP3 (bone morphogenetic protein 3)
- BMP4 (bone morphogenetic protein 4)
- BMP5 (bone morphogenetic protein 5)
- BMP6 (bone morphogenetic protein 6)
- BMP7 (bone morphogenetic protein 7)
- BMP8A (bone morphogenetic protein 8a)
- BMP8B (bone morphogenetic protein 8b)
- BMPR1A (bone morphogenetic protein receptor type 1A)
- BMPR1B (bone morphogenetic protein receptor type 1B)
- BMPR2 (bone morphogenetic protein receptor type 2)
- BST1 (bone marrow stromal cell antigen 1)
- BST2 (bone marrow stromal cell antigen 2)
- IBSP (integrin binding sialoprotein)
- MEPE (matrix extracellular phosphoglycoprotein)
- OTP (orthopedia homeobox)
- POSTN (periostin)
- PRG2 (proteoglycan 2, pro eosinophil major basic protein)
- SPP1 (secreted phosphoprotein 1)
- UBL7 (ubiquitin like 7)

Signature: Prostate_Furusato10_52genes_LowGradeTumorEpithelialCells
Figure 1D. cDNA microarray expression of osteogenic genes in epithelial and stromal cells: POSTN vs low grade tumor epithelial cells
